Organism: Homo sapiens
Source: Enrichr library ARCHS4 TFs Coexp
Set type: genes whose expression correlates most with the named gene across public RNA-seq samples
Resource: http://amp.pharm.mssm.edu/archs4

Genes (299):
AAMDC ABC7-42404400C24.1 ABCB9 AC007040.11 AC010287.1 AC016712.1 AC110926.4 AC111200.2 AC156455.2 ACTG1P9 ACTR3C ADAM29 ADAMTS4 ADGRD2 AGBL4 AGO3 AL365202.1 ALG14 AMD1P4 AMN1 ANKRD36B ANKRD62 AP005901.1 AP006285.1 AP006285.2
AP1S3 AP4S1 ARL17B ASB18 ATP1A4 ATXN2 BMS1P21 BNIP3P28 C12orf60 C18orf32 C1orf167 C2orf81 C2orf92 C4orf36 C9orf85 CA5A CATIP CATSPERG CCDC122 CCDC158 CCDC27 CCDC30 CCDC90B CCNB3P1 CEACAM22P
CFAP221 CFAP97D1 CHRNB4 CLN3 CMB9-22P13.1 CNBD2 CNR2 COX18 CPT1C CRPPA CRYBB2P1 CTD-2542C24.2 CTD-2554C21.2 CYLC2 CYP3A43 DAAM1 DHODH DISP2 DLEU1 DNM1P46 DUSP19 EFCAB11 EFCAB12 EFCAB3 EML6
ERCC4 FAM153CP FAM161B FAM186A FAM221A FBXO24 FBXO27 FBXO36 FBXO48 FER1L5 FLCN FTLP10 GALR1 GEMIN6 GPR137C GRM6 GSDMA GSG1 GSTT4 GTF2IP7 GTF2IRD2 GYG2P1 HCAR1 HES2 HLA-L
HSD11B1L HYAL4 HYKK IFT22 IFT38 IFT81 IQCC IZUMO1 IZUMO2 KCNG4 KCTD19 KIAA2012 KIF6 KIR3DX1 KLC4 KLHL33 KRT18P59 LA16C-431H6.6 LGSN LINC02210 LINC03042 LLNLF-187D8.1 LPO LRRC36 LRRC49
LRRC57 LRRC74B LRRC74BNL LRTOMT LYPD5 LYRM7 MAP3K13 MAS1 MCF2L2 MEIOC METTL6 MGAT4C MKRN9P MORN3 MPLKIP MPV17L MRLN MRPL42 MRPS17P1 MSH5 MTND4P30 MUTYH MYCBPAP MYO15A NEK5
NELFA NME6 NPAP1 NPAP1P2 NPFFR1 NUGGC NXNL2 OLA1P3 OPRM1 OR7D2 ORC4 P2RX5-TAX1BP3 PACRGL PCBD2 PCDHA10 PCDHA4 PCDHA9 PCDHB1 PCDHB13 PCDHGA6 PCDHGA8 PDCD6IPP2 PDE11A PDE4C PGBD4
PIGP PKD1L2 PLA2G2C PLPP2 PPP5D1P PTGES3L PTGR2 PXMP4 REX1BD RGPD5 RIPPLY3 RP1-217P22.2 RP1-34L19.1 RP11-1016B18.1 RP11-111M22.2 RP11-1348G14.1 RP11-15G8.1 RP11-270M14.1 RP11-286N22.8 RP11-307A17.2 RP11-339B9.1 RP11-455G16.1 RP11-570L14.1 RP11-586D19.1 RP11-646I6.3
RP11-722G7.1 RP11-77H9.1 RP5-1000K24.2 RPGRIP1L RPS20P22 RPS6KA5 RRN3P1 RSPH3 SANBR SDCCAG8 SERTAD4BP SH2D6 SIGLEC8 SLC14A2 SLC1A6 SLC25A16 SLC27A5 SLC30A2 SLC35E3 SLC36A2 SLC51A SLFN12L SPACA6 SPATA31A7 SPATA6L
SPECC1L-ADORA2A SSBP2 SSMEM1 STPG1 SULT1C2 SUZ12P1 TAF1L TCEANC2 TCTN2 TERB2 TEX35 THAP5 THAP6 TLCD2 TMEM105 TMEM116 TMEM145 TMEM192 TMEM213 TMEM266 TMEM68 TOGARAM2 TPTE2P2 TRIM73 TRMT10B
TRMT9B TSLIG3C UBXN2A UQCRHL WDR97 XKR5 XPNPEP3 YIPF4 YWHAQP5 ZBTB25 ZBTB8B ZC3H6 ZC3H8 ZDHHC15 ZDHHC24 ZKSCAN3 ZNF169 ZNF273 ZNF320 ZNF333 ZNF382 ZNF397 ZNF445 ZNF500 ZNF506
ZNF527 ZNF556 ZNF568 ZNF570 ZNF583 ZNF665 ZNF708 ZNF713 ZNF716 ZNF738 ZNF766 ZNF785 ZNF791 ZNF793 ZNF8 ZNF829 ZNF850 ZNF891 ZNF90P3 ZNF969P ZNF99 ZNHIT3 ZSCAN22 ZYG11A

Set: ZNF599 human tf ARCHS4 coexpression
